Organism: Schizosaccharomyces pombe
Source: Gene Ontology annotations
Aspect: biological process
Evidence codes: IC inferred by curator

Genes annotated directly: involved in, IC (13):
tim22, tim54, tom40, sdh3, tim10, tom7, tom70, tom22, tim8, tim9, tim13, tom5, tom6

GO term: TOM-TIM22-mediated mitochondrial inner membrane protein insertion
The import of multipass-membrane proteins from the cytosol and their insertion into the mitochondrial inner membrane, supported by tiny-tim chaperones.
Identifier: GO:7770061
Parent terms: is a protein insertion into mitochondrial inner membrane
